microRNA set: NONHSAG017197
Species: Homo sapiens
Database: miEAA, NPInter precursor

microRNAs (1):
hsa-mir-206
